Organism: Caenorhabditis elegans
Source: WormEnrichr library Coexpression Predicted GO Biological Process 2018
Set type: genes predicted for the term from their co-expression with genes already linked to it

Genes (198):
abts-3, acy-1, acy-3, aex-3, ajm-1, alg-1, apa-2, apl-1, asd-2, ast-1, atgp-1, B0198.3, bicd-1, blmp-1, bug-1, C17H11.6, C56G2.4, camt-1, ccb-1, cdk-14, cdka-1, ceh-20, ceh-48, ceh-6, cfi-1,
che-12, che-2, che-3, cka-2, ckk-1, ckr-2, clip-1, cmk-1, cpna-5, daf-19, daf-3, daf-5, ddr-1, deb-1, dep-1, dgk-1, dlg-1, dlk-1, dop-5, dsh-1, dyc-1, dys-1, efn-2, egl-15, egl-19,
egl-2, egl-30, egl-44, egl-8, exc-5, exc-7, F10E7.9, F43B10.1, F47G4.4, feh-1, fmi-1, frm-2, frm-3, ftt-2, gar-2, gar-3, gbb-1, gid-2, gldi-7, gpa-7, gpb-1, grdn-1, hda-4, hif-1, hlb-1,
hlh-30, ikb-1, jac-1, jmjd-3.1, jnk-1, jph-1, kin-2, kin-29, klc-2, kpc-1, lad-2, ldb-1, lgc-39, lin-11, lin-14, lin-17, lin-2, lin-59, lrch-1, M03C11.1, madd-2, madd-4, magi-1, mapk-15, marc-4,
marc-5, mig-10, mig-15, mig-6, mks-3, nab-1, nhr-3, nlg-1, olrn-1, pac-1, pag-3, pde-1, pde-4, plc-1, plx-2, pros-1, ptb-1, ptl-1, ptp-3, qui-1, rbf-1, rei-2, rgs-1, rhgf-2, rpm-1,
rrc-1, sad-1, sax-3, sdn-1, sdpn-1, sem-4, shn-1, slo-1, sma-9, snf-1, snf-11, sng-1, soc-2, sol-1, spc-1, stn-1, sup-12, sup-37, svh-5, syd-1, syd-2, syg-1, syg-2, tag-180, tax-6,
tbc-16, tmc-1, toca-1, tom-1, tpa-1, trk-1, ttx-1, twk-17, uig-1, unc-10, unc-103, unc-104, unc-112, unc-115, unc-13, unc-14, unc-16, unc-18, unc-2, unc-3, unc-36, unc-41, unc-43, unc-44, unc-49,
unc-5, unc-51, unc-53, unc-6, unc-64, unc-68, unc-7, unc-70, unc-73, unc-79, unc-80, unc-82, unc-83, unc-86, unc-9, vab-3, vab-9, Y67D8C.9, zag-1, ZC190.4, zfh-2, zfp-1, zoo-1

Set: determination of left/right symmetry (GO:0007368)
